Organism: Homo sapiens
Source: Enrichr library lncHUB lncRNA Co-Expression
Set type: genes whose expression correlates most with the named gene across public RNA-seq samples
Resource: https://amp.pharm.mssm.edu/lnchub/

Genes (100):
- TRIM52 (tripartite motif containing 52)
- OFD1 (OFD1 centriole and centriolar satellite protein)
- ZNF124 (zinc finger protein 124)
- DGKH (diacylglycerol kinase eta)
- PIGL (phosphatidylinositol glycan anchor biosynthesis class L)
- ZRANB2 (zinc finger RANBP2-type containing 2)
- SHPRH (SNF2 histone linker PHD RING helicase)
- SRSF6 (serine and arginine rich splicing factor 6)
- UBN2 (ubinuclein 2)
- CLHC1 (clathrin heavy chain linker domain containing 1)
- THUMPD2 (THUMP domain 2 tRNA and snRNA guanosine methyltransferase)
- PLCB4 (phospholipase C beta 4)
- RGPD6 (RANBP2 like and GRIP domain containing 6)
- ZNF780B (zinc finger protein 780B)
- CCNL2 (cyclin L2)
- ZNF518A (zinc finger protein 518A)
- TYW5 (tRNA-yW synthesizing protein 5)
- ANKRD10 (ankyrin repeat domain 10)
- C5orf63 (chromosome 5 open reading frame 63)
- CATSPER2 (cation channel sperm associated 2)
- FNBP4 (formin binding protein 4)
- ADAT2 (adenosine deaminase tRNA specific 2)
- ZFC3H1 (zinc finger C3H1-type containing)
- TMEM168 (transmembrane protein 168)
- FRYL (FRY like transcription coactivator)
- ZNF83 (zinc finger protein 83)
- CCDC122 (coiled-coil domain containing 122)
- ARGLU1 (arginine and glutamate rich 1)
- ZNF789 (zinc finger protein 789)
- VPS13A (vacuolar protein sorting 13 homolog A)
- ZNF224 (zinc finger protein 224)
- ATAD2B (ATPase family AAA domain containing 2B)
- GCC2 (GRIP and coiled-coil domain containing 2)
- RBM39 (RNA binding motif protein 39)
- CLK1 (CDC like kinase 1)
- SRSF11 (serine and arginine rich splicing factor 11)
- SREK1 (splicing regulatory glutamic acid and lysine rich protein 1)
- ZNF354B (zinc finger protein 354B)
- ZNF195 (zinc finger protein 195)
- PNISR (PNN interacting serine and arginine rich protein)
- ZNF514 (zinc finger protein 514)
- TAS2R19 (taste 2 receptor member 19)
- ZNF891 (zinc finger protein 891)
- GOLGA6L4 (golgin A6 family like 4)
- ZNF577 (zinc finger protein 577)
- INO80D (INO80 complex subunit D)
- CCNT2 (cyclin T2)
- LCOR (ligand dependent nuclear receptor corepressor)
- BCLAF3 (BCLAF1 and THRAP3 family member 3)
- WDR27 (WD repeat domain 27)
- GOLGA6L9 (golgin A6 family like 9)
- ZNF121 (zinc finger protein 121)
- TAS2R20 (taste 2 receptor member 20)
- GCNT7 (glucosaminyl (N-acetyl) transferase family member 7)
- TAS2R4 (taste 2 receptor member 4)
- N4BP2L2 (NEDD4 binding protein 2 like 2)
- NFAT5 (nuclear factor of activated T cells 5)
- BRWD1 (bromodomain and WD repeat domain containing 1)
- ANKAR (ankyrin and armadillo repeat containing)
- PCGF3 (polycomb group ring finger 3)
- SENP6 (SUMO specific peptidase 6)
- UGGT2 (UDP-glucose glycoprotein glucosyltransferase 2)
- RGPD5 (RANBP2 like and GRIP domain containing 5)
- FSIP2 (fibrous sheath interacting protein 2)
- ZNF841 (zinc finger protein 841)
- TAS2R50 (taste 2 receptor member 50)
- TBC1D32 (TBC1 domain family member 32)
- TSEN2 (tRNA splicing endonuclease subunit 2)
- L3MBTL1 (L3MBTL histone methyl-lysine binding protein 1)
- NHLRC2 (NHL repeat containing 2)
- USP45 (ubiquitin specific peptidase 45)
- CEP95 (centrosomal protein 95)
- ZNF816-ZNF321P (ZNF816-ZNF321P readthrough)
- TRMT13 (tRNA methyltransferase 13)
- LRRC69 (leucine rich repeat containing 69)
- DOP1A (DOP1 leucine zipper like protein A)
- KHDC4 (KH domain containing 4, pre-mRNA splicing factor)
- ACVR2A (activin A receptor type 2A)
- ZNF506 (zinc finger protein 506)
- DMTF1 (cyclin D binding myb like transcription factor 1)
- RNPC3 (RNA binding region (RNP1, RRM) containing 3)
- TAS2R13 (taste 2 receptor member 13)
- PAXBP1 (PAX3 and PAX7 binding protein 1)
- TIA1 (TIA1 cytotoxic granule associated RNA binding protein)
- MSANTD2 (Myb/SANT DNA binding domain containing 2)
- INTU (inturned planar cell polarity protein)
- ZNF451 (zinc finger protein 451)
- ZNF26 (zinc finger protein 26)
- CCDC14 (coiled-coil domain containing 14)
- SLC9C1 (solute carrier family 9 member C1)
- ORC2 (origin recognition complex subunit 2)
- GOLGA6L10 (golgin A6 family like 10)
- ZNF440 (zinc finger protein 440)
- ZMYM2 (zinc finger MYM-type containing 2)
- ZNF816 (zinc finger protein 816)
- TRIM13 (tripartite motif containing 13)
- RSRP1 (arginine and serine rich protein 1)
- ZNF69 (zinc finger protein 69)
- CCSER1 (coiled-coil serine rich protein 1)
- NPHP3 (nephrocystin 3)

Set: FSIP2-AS1
